# CL-419631

Organism: Homo sapiens
Source: Probes & Drugs

Targets (5):
- ALDH1A1 (aldehyde dehydrogenase 1 family member A1): biochemical pActivity 6.05
- KDM4E (lysine demethylase 4E): biochemical pActivity 5.5
- TSHR (thyroid stimulating hormone receptor): biochemical pActivity 4.5
- HSD17B10 (hydroxysteroid 17-beta dehydrogenase 10): biochemical pActivity 5.2
- HPGD (15-hydroxyprostaglandin dehydrogenase): biochemical pActivity 4.95
